Organism: Drosophila melanogaster
Source: Alliance of Genome Resources disease annotations
Evidence codes: IEA electronic annotation

Associated genes (1):
- tai (taiman): implicated via orthology, IEA based on Ncoa1 (Mmu)

Disease: thyroid hormone resistance syndrome
An inherited autosomal recessive trait, characterized by peripheral resistance to THYROID HORMONES and the resulting elevation in serum levels of THYROXINE and TRIIODOTHYRONINE. This syndrome is caused by mutations of gene THRB encoding the THYROID HORMONE RECEPTORS BETA in target cells. HYPOTHYROIDISM in these patients is partly overcome by the increased thyroid hormone levels.
Identifier: DOID:11633
Synonyms: generalized resistance to thyroid hormone; generalized thyroid hormone resistance; GRTH; GTHR; Refetoff DeWind DeGroot syndrome; Refetoff syndrome
Parent terms: is a hypothyroidism; is a syndrome; is a hyperthyroxinemia
